# PD230667

Organism: Homo sapiens
Source: Probes & Drugs

Targets (6):
- KMT2A (lysine methyltransferase 2A): biochemical pActivity 4.55
- LMNA (lamin A/C): biochemical pActivity 4.8
- MAPT (microtubule associated protein tau): biochemical pActivity 4.53
- MEN1 (menin 1): biochemical pActivity 4.55
- OPRK1 (opioid receptor kappa 1): biochemical pActivity 5.16
- RORC (RAR related orphan receptor C): biochemical pActivity 4.45
